Organism: Homo sapiens
Source: ChEA3 tissue library, hematopoietic
Content: genes co-expressed with the factor in samples of this tissue

Co-expressed genes (300):
HOXB9, HOXB1, DUSP8P2, FGF10, NCR2, RP1-20I3.3, HOXB3, HOXB6, VIM, CCL1, DUSP8P1, HOXB2, MAPK15, COL4A5, EFNA2, DMXL2, BHLHE23, PCSK4, USP20, PI15, SLC38A10, PRELID3BP6, TPPP, CACNG4, STAC3,
SLC4A2, CARD9, CTAG2, OPLAH, SEPTIN5, NKX2-3, REEP6, ADAMTS14, OSBPL5, HOXB4, INPPL1, TMUB1, MYRF, COL9A2, RXFP2, INO80E, HS3ST6, HDAC10, ZNF768, TPPP3, ANXA1, SP6, IQSEC2, COL9A3, VAT1,
ACADVL, NOTUM, AZU1, MMP15, HERC2P11, CPXM1, CRIP1, TBC1D9B, CAPN1, CTSG, MBOAT7, CACNA2D4, FDXR, CEL, GANAB, CLEC11A, REN, PPP1R26, CBARP, ST3GAL4, CORO1B, RNASE2, FLNA, ACTN4, HOXA5,
NFKBIL1, GPC4, MAGEA9B, YDJC, BAHCC1, HOXA9, DDX39B, BAG6, CCDC106, FLNC, AHNAK, DGCR2, OS9, ITPKA, VARS1, ATN1, SPN, PRRC2A, RP13-77O11.8, SSX15P, COLGALT2, SDF4, KRT8, TMEM273, PKP3,
CT45A10, CHPF2, KRT18, S100A1, CD164L2, PRL, RYR1, AKT1, PIM1, ARHGEF2, CTC-360G5.8, KISS1R, HOXA10, ATP6AP1, DVL1, AHR, ADGRE5, PIEZO1, TRGV6, CCDC188, TMEM164, ARHGAP33, GJD3, ADAMTSL4, TSC22D4,
ATF6B, RHPN1, FBXL19, GAGE2E, STING1, TAGLN2, IRX5, NETO1, DNM1P32, TMEM102, VSIR, KDM5C, LTBP4, DLG4, BAMBI, SCRIB, HMGA1P1, PARP10, GCGR, NELFB, KCNK5, DPP7, RGL2, TLX1, GAGE2A,
HOXB5, LONP1, ATXN2L, ZDHHC8, TRAF7, ANAPC2, CCN3, TRBV8-2, LZTR1, LBX1, SF3A2, ZNF598, TRIM15, GTF3C5, UNC13D, NEURL4, CLCN7, CLIC1, CST1, MCL1, ELK1, RNF220, PTPN23, NPEPL1, ACTR1B,
STAT6, H3-3B, ARHGAP4, GRINA, NUCB1, ACTC1, PKN1, SND1, EEF2, PRAME, CST2, AADACP1, LRFN4, PNPLA2, ZNF219, SH3BP1, FSCN1, SESN2, HOXA6, ESRRA, HOMER3, TOP1MT, MAN2B1, LMNA, IGKV1-22,
FOXL2, CT45A5, KIFC2, ADRA1D, RP11-1212A22.1, ACADS, HAND1, RP11-201K10.3, LENG8, HNRNPUL2-BSCL2, DCAF15, HNRNPL, RPL10A, ACIN1, FOXC1, SELENOP, HSF1, ELF4, MAGEA2B, TEAD2, RP11-805F19.4, CIZ1, GPR25, GNB2, ECI1,
HMGA1, NDOR1, AQP3, CLIP2, PI4KA, ADGRG5, KLK13, ATG16L2, ARVCF, ZNF503, RALY, TLE5, GOLGA8N, ACAP3, HAPLN1, RP11-399L7.3, GRIN2D, PNPLA6, EIF4A1, FOXP4, ARRB1, TELO2, ARTN, PLXNB1, PLXNB2,
SLC75A1, RHOXF1P2, CT45A2, RPL23AP42, KLF16, XAGE1A, GTF2H4, H2BC21, MLLT6, SMIM17, EIF4H, MBD6, MAGEA12, SCYL1, DAZAP1, RFNG, HYOU1, ATXN7L3, HAPLN2, QSOX1, KLHL17, RNASE12, SLC25A1, TNFRSF10B, PRTG,
ZNF185, RPS2, WASH5P, ARFGAP1, PODXL, PBX2, RING1, MTA1, SOHLH1, MGAT4B, SRRM2, CNOT3, FGF21, GAGE12F, GAGE12G, LMNTD2, RHOXF2, DGKZ, FURIN, NOP53, HSFX1, SP5, SENP3, KLF6, RP11-618I10.1

Transcription factor: HOXB8 (homeobox B8)
